Organism: Rattus norvegicus
Source: Gene Ontology annotations
Aspect: molecular function
Evidence codes: IBA biological aspect of ancestor; IDA direct assay; IEA electronic annotation; IMP mutant phenotype; ISO sequence orthology

Genes annotated directly (3):
- B4galt6: enables, IDA PMID:9593693; IEA; IBA; ISO
- Ugt8 (UDP glycosyltransferase 8): enables, IMP PMID:7521399
- B4galt5: enables, IEA; IBA; ISO

GO term: UDP-galactose:glucosylceramide beta-1,4-galactosyltransferase activity
Catalysis of the reaction: a beta-D-glucosyl-(1<->1')-N-acylsphing-4-enine + UDP-alpha-D-galactose = a beta-D-Gal-(1->4)-beta-D-Glc-(1<->1)-Cer(d18:1(4E)) + H+ + UDP.
Identifier: GO:0008489
Synonyms: LacCer synthase activity; lactosylceramide synthase activity; UDP-galactose glucosylceramide beta-1,4-galactosyltransferase activity
Parent terms: is a UDP-galactosyltransferase activity
